Organism: Rattus norvegicus
Source: Reactome, Enrichment Map gene sets
Note: members projected from human orthologs

Genes (10):
- F2 (coagulation factor II, thrombin)
- F9 (coagulation factor IX)
- Pros1 (protein S)
- F10 (coagulation factor X)
- Gas6 (growth arrest specific 6)
- Furin (furin (paired basic amino acid cleaving enzyme))
- Proz (protein Z, vitamin K-dependent plasma glycoprotein)
- Bglap (bone gamma-carboxyglutamate protein)
- F7 (coagulation factor VII)
- Proc (protein C, inactivator of coagulation factors Va and VIIIa)

Pathway: Removal of aminoterminal propeptides from gamma-carboxylated proteins
Identifier: R-RNO-159782.1
